GO0045668 negative regulation of osteoblast differentiation
Rattus norvegicus, miEAA, miRWalk GO mature

microRNAs (3):
- rno-miR-214-3p
- rno-miR-23b-3p
- rno-miR-34a-5p
